# sensory perception of sound (GO:0007605)

Organism: Homo sapiens
Source: miEAA, GO Annotations indirect mature

microRNAs (769):
hsa-let-7a-5p, hsa-let-7b-5p, hsa-let-7c-3p, hsa-let-7e-5p, hsa-let-7f-5p, hsa-miR-1-3p, hsa-miR-100-3p, hsa-miR-100-5p, hsa-miR-101-3p, hsa-miR-103a-2-5p, hsa-miR-103a-3p, hsa-miR-105-5p, hsa-miR-106a-5p, hsa-miR-106b-5p, hsa-miR-10a-3p, hsa-miR-10a-5p, hsa-miR-1178-3p, hsa-miR-1179, hsa-miR-1180-3p, hsa-miR-1184, hsa-miR-122-5p, hsa-miR-1224-3p, hsa-miR-1225-3p, hsa-miR-1226-3p, hsa-miR-1227-3p,
hsa-miR-1228-3p, hsa-miR-1229-3p, hsa-miR-1233-3p, hsa-miR-1234-3p, hsa-miR-1236-3p, hsa-miR-1237-3p, hsa-miR-1238-3p, hsa-miR-124-3p, hsa-miR-1244, hsa-miR-1247-3p, hsa-miR-1248, hsa-miR-1249-5p, hsa-miR-1252-3p, hsa-miR-1253, hsa-miR-125b-2-3p, hsa-miR-125b-5p, hsa-miR-1260a, hsa-miR-1260b, hsa-miR-1269a, hsa-miR-1269b, hsa-miR-1271-3p, hsa-miR-1273h-5p, hsa-miR-1275, hsa-miR-1276, hsa-miR-1277-5p,
hsa-miR-128-3p, hsa-miR-1285-3p, hsa-miR-1287-3p, hsa-miR-1288-3p, hsa-miR-1288-5p, hsa-miR-129-5p, hsa-miR-1291, hsa-miR-1296-5p, hsa-miR-1301-3p, hsa-miR-1304-3p, hsa-miR-1306-5p, hsa-miR-1321, hsa-miR-1323, hsa-miR-133a-3p, hsa-miR-133a-5p, hsa-miR-1343-5p, hsa-miR-135a-5p, hsa-miR-135b-5p, hsa-miR-136-5p, hsa-miR-138-5p, hsa-miR-141-3p, hsa-miR-143-3p, hsa-miR-146a-5p, hsa-miR-148a-3p, hsa-miR-148b-3p,
hsa-miR-149-3p, hsa-miR-149-5p, hsa-miR-150-5p, hsa-miR-152-3p, hsa-miR-155-5p, hsa-miR-1587, hsa-miR-15a-5p, hsa-miR-15b-5p, hsa-miR-16-5p, hsa-miR-17-5p, hsa-miR-181a-5p, hsa-miR-182-5p, hsa-miR-1827, hsa-miR-183-5p, hsa-miR-184, hsa-miR-185-5p, hsa-miR-186-3p, hsa-miR-187-5p, hsa-miR-188-3p, hsa-miR-188-5p, hsa-miR-18a-3p, hsa-miR-1908-5p, hsa-miR-190a-3p, hsa-miR-1911-5p, hsa-miR-192-5p,
hsa-miR-193a-5p, hsa-miR-193b-3p, hsa-miR-195-5p, hsa-miR-196a-5p, hsa-miR-197-3p, hsa-miR-1976, hsa-miR-19a-3p, hsa-miR-19b-3p, hsa-miR-200a-3p, hsa-miR-203a-3p, hsa-miR-204-5p, hsa-miR-2053, hsa-miR-206, hsa-miR-20a-5p, hsa-miR-20b-3p, hsa-miR-20b-5p, hsa-miR-21-5p, hsa-miR-210-3p, hsa-miR-211-5p, hsa-miR-2113, hsa-miR-2114-5p, hsa-miR-214-3p, hsa-miR-215-5p, hsa-miR-216a-3p, hsa-miR-216a-5p,
hsa-miR-218-5p, hsa-miR-221-3p, hsa-miR-221-5p, hsa-miR-222-3p, hsa-miR-223-5p, hsa-miR-2276-5p, hsa-miR-2278, hsa-miR-2392, hsa-miR-2467-3p, hsa-miR-25-3p, hsa-miR-2682-5p, hsa-miR-26a-1-3p, hsa-miR-26a-2-3p, hsa-miR-26b-5p, hsa-miR-27a-3p, hsa-miR-27b-3p, hsa-miR-296-3p, hsa-miR-297, hsa-miR-29b-1-5p, hsa-miR-29b-3p, hsa-miR-29c-3p, hsa-miR-301a-3p, hsa-miR-302a-3p, hsa-miR-302b-3p, hsa-miR-302b-5p,
hsa-miR-302c-3p, hsa-miR-302c-5p, hsa-miR-302d-3p, hsa-miR-302d-5p, hsa-miR-302e, hsa-miR-30a-5p, hsa-miR-30b-3p, hsa-miR-30b-5p, hsa-miR-30c-1-3p, hsa-miR-30c-2-3p, hsa-miR-30c-5p, hsa-miR-3119, hsa-miR-3120-3p, hsa-miR-3121-3p, hsa-miR-3122, hsa-miR-3123, hsa-miR-3127-3p, hsa-miR-3127-5p, hsa-miR-3135b, hsa-miR-3143, hsa-miR-3146, hsa-miR-3150a-3p, hsa-miR-3150b-3p, hsa-miR-3155a, hsa-miR-3155b,
hsa-miR-3156-3p, hsa-miR-3162-3p, hsa-miR-3163, hsa-miR-3175, hsa-miR-3176, hsa-miR-3178, hsa-miR-3179, hsa-miR-3182, hsa-miR-3183, hsa-miR-3187-5p, hsa-miR-3190-5p, hsa-miR-3192-5p, hsa-miR-3195, hsa-miR-3202, hsa-miR-320a-3p, hsa-miR-323a-5p, hsa-miR-324-5p, hsa-miR-326, hsa-miR-328-3p, hsa-miR-328-5p, hsa-miR-329-3p, hsa-miR-330-5p, hsa-miR-335-3p, hsa-miR-335-5p, hsa-miR-338-5p,
hsa-miR-33b-3p, hsa-miR-342-3p, hsa-miR-342-5p, hsa-miR-34a-5p, hsa-miR-34b-5p, hsa-miR-34c-3p, hsa-miR-34c-5p, hsa-miR-3529-3p, hsa-miR-3605-5p, hsa-miR-3606-3p, hsa-miR-3609, hsa-miR-361-3p, hsa-miR-361-5p, hsa-miR-3612, hsa-miR-3613-3p, hsa-miR-3619-3p, hsa-miR-3619-5p, hsa-miR-362-3p, hsa-miR-362-5p, hsa-miR-3620-5p, hsa-miR-3622a-3p, hsa-miR-3622b-3p, hsa-miR-363-5p, hsa-miR-3652, hsa-miR-3662,
hsa-miR-3663-5p, hsa-miR-3665, hsa-miR-3667-3p, hsa-miR-3671, hsa-miR-3681-3p, hsa-miR-3681-5p, hsa-miR-3686, hsa-miR-3689a-3p, hsa-miR-3689b-3p, hsa-miR-3689c, hsa-miR-3689d, hsa-miR-369-3p, hsa-miR-3691-3p, hsa-miR-3692-5p, hsa-miR-370-3p, hsa-miR-3714, hsa-miR-371a-5p, hsa-miR-371b-5p, hsa-miR-372-3p, hsa-miR-372-5p, hsa-miR-373-3p, hsa-miR-373-5p, hsa-miR-374a-5p, hsa-miR-374b-3p, hsa-miR-375-3p,
hsa-miR-377-3p, hsa-miR-377-5p, hsa-miR-378a-3p, hsa-miR-378a-5p, hsa-miR-378g, hsa-miR-383-3p, hsa-miR-3911, hsa-miR-3913-5p, hsa-miR-3918, hsa-miR-3922-3p, hsa-miR-3924, hsa-miR-3925-5p, hsa-miR-3929, hsa-miR-3936, hsa-miR-3939, hsa-miR-3940-3p, hsa-miR-3941, hsa-miR-3942-3p, hsa-miR-3943, hsa-miR-3960, hsa-miR-3973, hsa-miR-3974, hsa-miR-3976, hsa-miR-3978, hsa-miR-409-3p,
hsa-miR-412-3p, hsa-miR-421, hsa-miR-424-5p, hsa-miR-425-5p, hsa-miR-4251, hsa-miR-4252, hsa-miR-4257, hsa-miR-4268, hsa-miR-4271, hsa-miR-4276, hsa-miR-4279, hsa-miR-4282, hsa-miR-4287, hsa-miR-4291, hsa-miR-4292, hsa-miR-4293, hsa-miR-4297, hsa-miR-4300, hsa-miR-4301, hsa-miR-4306, hsa-miR-4307, hsa-miR-4311, hsa-miR-4314, hsa-miR-4324, hsa-miR-433-3p,
hsa-miR-4330, hsa-miR-4428, hsa-miR-4430, hsa-miR-4433b-3p, hsa-miR-4436b-3p, hsa-miR-4437, hsa-miR-4455, hsa-miR-4456, hsa-miR-4457, hsa-miR-4467, hsa-miR-4468, hsa-miR-4469, hsa-miR-4476, hsa-miR-4478, hsa-miR-4480, hsa-miR-4486, hsa-miR-4487, hsa-miR-4490, hsa-miR-4492, hsa-miR-4497, hsa-miR-4498, hsa-miR-449a, hsa-miR-449b-5p, hsa-miR-449c-5p, hsa-miR-4506,
hsa-miR-450a-1-3p, hsa-miR-4510, hsa-miR-4515, hsa-miR-4524a-3p, hsa-miR-4524a-5p, hsa-miR-4524b-5p, hsa-miR-4525, hsa-miR-4533, hsa-miR-4537, hsa-miR-455-3p, hsa-miR-455-5p, hsa-miR-4632-5p, hsa-miR-4635, hsa-miR-4639-3p, hsa-miR-4642, hsa-miR-4643, hsa-miR-4644, hsa-miR-4649-3p, hsa-miR-4651, hsa-miR-4656, hsa-miR-4659a-3p, hsa-miR-4659a-5p, hsa-miR-4659b-3p, hsa-miR-4659b-5p, hsa-miR-466,
hsa-miR-4660, hsa-miR-4663, hsa-miR-4664-5p, hsa-miR-4665-5p, hsa-miR-4666b, hsa-miR-4667-3p, hsa-miR-4667-5p, hsa-miR-4668-3p, hsa-miR-4674, hsa-miR-4675, hsa-miR-4677-3p, hsa-miR-4679, hsa-miR-4685-3p, hsa-miR-4685-5p, hsa-miR-4690-3p, hsa-miR-4691-5p, hsa-miR-4693-3p, hsa-miR-4694-3p, hsa-miR-4696, hsa-miR-4700-5p, hsa-miR-4703-3p, hsa-miR-4706, hsa-miR-4709-3p, hsa-miR-4713-5p, hsa-miR-4716-5p,
hsa-miR-4722-3p, hsa-miR-4723-3p, hsa-miR-4723-5p, hsa-miR-4725-3p, hsa-miR-4728-5p, hsa-miR-4731-3p, hsa-miR-4731-5p, hsa-miR-4736, hsa-miR-4738-5p, hsa-miR-4739, hsa-miR-4740-5p, hsa-miR-4741, hsa-miR-4747-5p, hsa-miR-4749-5p, hsa-miR-4753-3p, hsa-miR-4756-5p, hsa-miR-4760-3p, hsa-miR-4761-5p, hsa-miR-4763-5p, hsa-miR-4768-5p, hsa-miR-4776-3p, hsa-miR-4776-5p, hsa-miR-4778-3p, hsa-miR-4778-5p, hsa-miR-4779,
hsa-miR-4781-3p, hsa-miR-4784, hsa-miR-4786-3p, hsa-miR-4789-3p, hsa-miR-4789-5p, hsa-miR-4796-3p, hsa-miR-4797-5p, hsa-miR-4800-5p, hsa-miR-4801, hsa-miR-4802-3p, hsa-miR-4804-5p, hsa-miR-483-3p, hsa-miR-484, hsa-miR-485-3p, hsa-miR-485-5p, hsa-miR-489-3p, hsa-miR-494-3p, hsa-miR-495-3p, hsa-miR-497-3p, hsa-miR-497-5p, hsa-miR-498-5p, hsa-miR-5000-5p, hsa-miR-5001-5p, hsa-miR-5007-5p, hsa-miR-5008-5p,
hsa-miR-500b-3p, hsa-miR-500b-5p, hsa-miR-501-5p, hsa-miR-5010-5p, hsa-miR-5011-5p, hsa-miR-503-5p, hsa-miR-504-3p, hsa-miR-5047, hsa-miR-506-3p, hsa-miR-5089-5p, hsa-miR-5091, hsa-miR-511-3p, hsa-miR-512-3p, hsa-miR-513a-3p, hsa-miR-513b-5p, hsa-miR-513c-3p, hsa-miR-514b-5p, hsa-miR-515-3p, hsa-miR-515-5p, hsa-miR-516a-3p, hsa-miR-516b-3p, hsa-miR-5186, hsa-miR-5189-3p, hsa-miR-5189-5p, hsa-miR-5192,
hsa-miR-5193, hsa-miR-5196-5p, hsa-miR-519d-3p, hsa-miR-519d-5p, hsa-miR-519e-3p, hsa-miR-519e-5p, hsa-miR-520a-3p, hsa-miR-520b-3p, hsa-miR-520c-3p, hsa-miR-520d-3p, hsa-miR-520e-3p, hsa-miR-520g-3p, hsa-miR-520h, hsa-miR-524-3p, hsa-miR-525-3p, hsa-miR-526b-5p, hsa-miR-532-3p, hsa-miR-539-3p, hsa-miR-539-5p, hsa-miR-542-3p, hsa-miR-545-3p, hsa-miR-545-5p, hsa-miR-548a-5p, hsa-miR-548aa, hsa-miR-548ab,
hsa-miR-548ac, hsa-miR-548ad-5p, hsa-miR-548ae-3p, hsa-miR-548ae-5p, hsa-miR-548ah-3p, hsa-miR-548ah-5p, hsa-miR-548aj-3p, hsa-miR-548ak, hsa-miR-548am-3p, hsa-miR-548am-5p, hsa-miR-548an, hsa-miR-548ap-3p, hsa-miR-548ap-5p, hsa-miR-548aq-3p, hsa-miR-548aq-5p, hsa-miR-548ar-5p, hsa-miR-548as-5p, hsa-miR-548au-3p, hsa-miR-548au-5p, hsa-miR-548ay-5p, hsa-miR-548b-5p, hsa-miR-548bb-3p, hsa-miR-548bb-5p, hsa-miR-548c-3p, hsa-miR-548c-5p,
hsa-miR-548d-3p, hsa-miR-548d-5p, hsa-miR-548e-5p, hsa-miR-548h-3p, hsa-miR-548h-5p, hsa-miR-548i, hsa-miR-548j-3p, hsa-miR-548j-5p, hsa-miR-548o-3p, hsa-miR-548o-5p, hsa-miR-548t-3p, hsa-miR-548v, hsa-miR-548w, hsa-miR-548x-3p, hsa-miR-548y, hsa-miR-548z, hsa-miR-550a-3-5p, hsa-miR-550a-5p, hsa-miR-550b-2-5p, hsa-miR-552-3p, hsa-miR-555, hsa-miR-5571-5p, hsa-miR-5579-3p, hsa-miR-5581-5p, hsa-miR-5582-3p,
hsa-miR-5585-3p, hsa-miR-5587-5p, hsa-miR-5588-3p, hsa-miR-5589-5p, hsa-miR-559, hsa-miR-5590-5p, hsa-miR-5591-5p, hsa-miR-561-5p, hsa-miR-562, hsa-miR-567, hsa-miR-5680, hsa-miR-5685, hsa-miR-5688, hsa-miR-5690, hsa-miR-5692a, hsa-miR-5695, hsa-miR-5698, hsa-miR-5699-5p, hsa-miR-570-3p, hsa-miR-5701, hsa-miR-572, hsa-miR-5739, hsa-miR-574-3p, hsa-miR-574-5p, hsa-miR-578,
hsa-miR-581, hsa-miR-589-3p, hsa-miR-592, hsa-miR-603, hsa-miR-604, hsa-miR-607, hsa-miR-608, hsa-miR-6083, hsa-miR-6086, hsa-miR-6089, hsa-miR-612, hsa-miR-6127, hsa-miR-6129, hsa-miR-613, hsa-miR-6130, hsa-miR-6131, hsa-miR-6133, hsa-miR-6134, hsa-miR-615-3p, hsa-miR-616-5p, hsa-miR-6165, hsa-miR-619-5p, hsa-miR-621, hsa-miR-624-3p, hsa-miR-625-5p,
hsa-miR-627-3p, hsa-miR-628-3p, hsa-miR-628-5p, hsa-miR-629-3p, hsa-miR-630, hsa-miR-636, hsa-miR-637, hsa-miR-642a-5p, hsa-miR-646, hsa-miR-647, hsa-miR-6499-3p, hsa-miR-650, hsa-miR-6504-3p, hsa-miR-6506-5p, hsa-miR-6508-5p, hsa-miR-6511a-3p, hsa-miR-6511b-3p, hsa-miR-6513-5p, hsa-miR-6515-5p, hsa-miR-6516-5p, hsa-miR-653-3p, hsa-miR-660-3p, hsa-miR-661, hsa-miR-663a, hsa-miR-664a-3p,
hsa-miR-664b-5p, hsa-miR-665, hsa-miR-668-3p, hsa-miR-670-3p, hsa-miR-6716-5p, hsa-miR-6726-5p, hsa-miR-6727-3p, hsa-miR-6731-5p, hsa-miR-6734-3p, hsa-miR-6735-5p, hsa-miR-6736-3p, hsa-miR-6737-5p, hsa-miR-6745, hsa-miR-6746-5p, hsa-miR-6747-5p, hsa-miR-6749-3p, hsa-miR-675-3p, hsa-miR-6752-5p, hsa-miR-6754-3p, hsa-miR-6756-3p, hsa-miR-6757-3p, hsa-miR-6758-5p, hsa-miR-676-5p, hsa-miR-6760-5p, hsa-miR-6762-3p,
hsa-miR-6763-5p, hsa-miR-6765-3p, hsa-miR-6769b-3p, hsa-miR-6770-5p, hsa-miR-6771-5p, hsa-miR-6775-3p, hsa-miR-6778-3p, hsa-miR-6779-5p, hsa-miR-6780a-5p, hsa-miR-6780b-5p, hsa-miR-6782-5p, hsa-miR-6784-3p, hsa-miR-6785-5p, hsa-miR-6787-5p, hsa-miR-6788-5p, hsa-miR-6791-5p, hsa-miR-6792-3p, hsa-miR-6792-5p, hsa-miR-6793-3p, hsa-miR-6795-3p, hsa-miR-6795-5p, hsa-miR-6797-5p, hsa-miR-6798-5p, hsa-miR-6799-5p, hsa-miR-6800-3p,
hsa-miR-6801-5p, hsa-miR-6802-3p, hsa-miR-6804-5p, hsa-miR-6806-5p, hsa-miR-6807-5p, hsa-miR-6808-5p, hsa-miR-6809-3p, hsa-miR-6812-5p, hsa-miR-6814-5p, hsa-miR-6815-3p, hsa-miR-6819-3p, hsa-miR-6819-5p, hsa-miR-6820-5p, hsa-miR-6825-5p, hsa-miR-6826-3p, hsa-miR-6827-5p, hsa-miR-6829-5p, hsa-miR-6830-5p, hsa-miR-6832-3p, hsa-miR-6833-3p, hsa-miR-6837-3p, hsa-miR-6837-5p, hsa-miR-6838-5p, hsa-miR-6842-3p, hsa-miR-6842-5p,
hsa-miR-6843-3p, hsa-miR-6845-3p, hsa-miR-6847-5p, hsa-miR-6848-3p, hsa-miR-6849-3p, hsa-miR-6849-5p, hsa-miR-6851-5p, hsa-miR-6852-5p, hsa-miR-6856-5p, hsa-miR-6860, hsa-miR-6862-3p, hsa-miR-6867-3p, hsa-miR-6867-5p, hsa-miR-6868-5p, hsa-miR-6870-3p, hsa-miR-6870-5p, hsa-miR-6873-3p, hsa-miR-6873-5p, hsa-miR-6875-3p, hsa-miR-6876-5p, hsa-miR-6877-3p, hsa-miR-6878-5p, hsa-miR-6879-5p, hsa-miR-6880-5p, hsa-miR-6883-5p,
hsa-miR-6884-5p, hsa-miR-6885-5p, hsa-miR-6887-3p, hsa-miR-6887-5p, hsa-miR-6890-3p, hsa-miR-6892-3p, hsa-miR-6893-3p, hsa-miR-6893-5p, hsa-miR-6894-3p, hsa-miR-6894-5p, hsa-miR-7-5p, hsa-miR-708-5p, hsa-miR-7106-3p, hsa-miR-7106-5p, hsa-miR-7107-5p, hsa-miR-7109-3p, hsa-miR-7109-5p, hsa-miR-711, hsa-miR-7110-5p, hsa-miR-7111-5p, hsa-miR-7113-3p, hsa-miR-7113-5p, hsa-miR-7114-5p, hsa-miR-7154-3p, hsa-miR-7154-5p,
hsa-miR-7155-5p, hsa-miR-7160-5p, hsa-miR-7162-5p, hsa-miR-744-5p, hsa-miR-761, hsa-miR-762, hsa-miR-765, hsa-miR-766-5p, hsa-miR-7843-5p, hsa-miR-7847-3p, hsa-miR-7853-5p, hsa-miR-7977, hsa-miR-8060, hsa-miR-8064, hsa-miR-8067, hsa-miR-8071, hsa-miR-8072, hsa-miR-8073, hsa-miR-8075, hsa-miR-8077, hsa-miR-8080, hsa-miR-8085, hsa-miR-8089, hsa-miR-8485, hsa-miR-873-5p,
hsa-miR-874-5p, hsa-miR-876-3p, hsa-miR-877-3p, hsa-miR-885-3p, hsa-miR-887-5p, hsa-miR-892b, hsa-miR-9-5p, hsa-miR-920, hsa-miR-922, hsa-miR-92a-3p, hsa-miR-93-5p, hsa-miR-936, hsa-miR-939-5p, hsa-miR-940, hsa-miR-942-3p, hsa-miR-9500, hsa-miR-96-5p, hsa-miR-98-5p, hsa-miR-99a-5p
